microRNA set: TRIM25
Species: Homo sapiens
Database: miEAA, miRTarBase mature

microRNAs (17):
hsa-miR-7977, hsa-miR-521, hsa-miR-549a-3p, hsa-miR-4793-5p, hsa-miR-4533, hsa-miR-6128, hsa-miR-193a-5p, hsa-miR-3202, hsa-miR-1182, hsa-miR-875-3p, hsa-miR-877-3p, hsa-miR-1299, hsa-miR-6730-5p, hsa-miR-378a-5p, hsa-miR-526b-5p, hsa-miR-124-3p, hsa-miR-3663-3p
